Celf2
Mus musculus, miEAA, NPInter mature

microRNAs (16):
mmu-miR-196b-5p, mmu-miR-154-3p, mmu-miR-212-3p, mmu-miR-876-3p, mmu-miR-466j, mmu-miR-466h-5p, mmu-miR-20a-3p, mmu-miR-455-3p, mmu-miR-219a-5p, mmu-miR-33-3p, mmu-miR-486a-5p, mmu-miR-331-3p, mmu-miR-196a-5p, mmu-miR-144-3p, mmu-miR-132-3p, mmu-miR-223-3p
